Set: scrotum
Species: Homo sapiens
Database: Harmonizome dataset TISSUES Text-mining Tissue Protein Expression Evidence Scores
Description: The pouch that contains the testes and their accessory organs. It is composed of skin, the tunica dartos, the spermatic, cremasteric, and infundibuliform fasciae, and the tunica vaginalis testis. (BRENDA Tissue and Enzyme Source Ontology, BTO_0003098)
Set type: tissue
Association: protein-tissue associations from automated text-mining of biomedical literature
Measurement: association by text-mining

Genes (171):
INSL3, AFP, AR, SRY, GNRH1, COL23A1, AMH, SRD5A2, SHBG, MAMLD1, GRB2, APOLD1, MID1IP1, KLK3, HOXA10, RXFP2, CALCA, KRT7, PIP, ARSI, CLEC2A, SH3RF2, ALG11, INSL6, CIRBP,
SEPTIN2, INHBE, HSD3B1, PART1, ALG12, CRP, HSF2, TEX11, MAGEE1, INHBC, CALB2, CYS1, MLANA, CD34, KRT20, HSFY2, HSFY1, ZC3H13, WASF2, SRCIN1, CFTR, PER1, ELOVL2, MDM2, DSC3,
ALB, KIF18A, HSD17B1P1, LIF, STS, INS, TMEM245, F3, HSF4, KRT5, ALX3, TAC3, PLAG1, ALPG, ALPL, TP53, CYP11B1, ALPP, HOXA11, HELB, PDE4DIP, POMC, PTER, NPTX1, PDLIM2,
ATE1, ARID5B, IGF1, ARHGEF1, ADAMTS20, MEFV, CAND2, SOX9, LYZ, MAGEA4, PER3, INHA, WRN, A1CF, DNTT, INSL4, DDX3Y, ZFY, PRL, LDHC, DHCR7, ENO2, INSL5, LARGE2, BIN2,
FSHB, BMP2K, MYOG, SOX3, F8, AURKAIP1, PCNA, TNKS2, HGS, PAX7, ACE, SOSTDC1, HSF1, NR0B1, STAB2, CD68, RDH11, RBM3, HSD17B6, WT1, PAGE5, TRPC4AP, OR6B2, NR5A1, HSPH1,
ESR1, THEM5, CDK4, SEMA4A, TNFAIP2, CXCL8, KLHL27, HSPA9, GGN, HBA2, SLC10A2, ALX4, INTS11, TXN, FOXL2, OR10R2, GLI3, HP, PHLDA1, TNFRSF4, CYB5R3, TECR, HSPA4, HPR, THEM4,
ELF5, IFI30, ACR, UBE2K, MAEA, AKR7A2, OR10K1, WRNIP1, PER2, HSP90AA1, SSX1, ECI1, SIGLEC10, SULT2A1, CSN1S1, PLIN3, POLK, SHOX, TSPY1, BCL2, MYH1
